# negative regulation of inner ear receptor cell differentiation

Organism: Rattus norvegicus
Source: Gene Ontology annotations
Aspect: biological process
Evidence codes: IEA electronic annotation; ISO sequence orthology

Any process that stops, prevents or reduces the frequency, rate or extent of inner ear receptor cell differentiation.

Genes annotated directly (2):
- Hes1 (hes family bHLH transcription factor 1): involved in, IEA; ISO
- Hes5 (hes family bHLH transcription factor 5): involved in, ISO

Further genes annotated to more specific terms (2):
- Dll1 (delta like canonical Notch ligand 1)
- Notch1 (notch receptor 1)

Identifier: GO:2000981
Synonyms: negative regulation of inner ear hair cell differentiation
Parent terms: is a negative regulation of mechanoreceptor differentiation; is a regulation of inner ear receptor cell differentiation
Regulates: negatively regulates inner ear receptor cell differentiation
Child terms with annotated genes: negative regulation of inner ear auditory receptor cell differentiation (4)
